lateral mesoderm development
Bos taurus, Gene Ontology annotations

The process whose specific outcome is the progression of the lateral mesoderm over time, from its formation to the mature structure.

Identifier: GO:0048368
Synonyms: lateral plate mesoderm development
Parent terms: is a mesoderm development; is a mesenchyme development
Child terms with annotated genes: determination of left/right asymmetry in lateral mesoderm (5)
Aspect: biological process
Evidence codes: IEA electronic annotation

Genes annotated directly (1):
- MESP1 (mesoderm posterior bHLH transcription factor 1): involved in, IEA

Further genes annotated to more specific terms (5):
NODAL CITED2 SMAD2 SMO SHH
